Curated Gene Ontology annotations of one organism
Evidence codes: EXP inferred from experiment; ISS sequence or structural similarity

extracellular region (cellular component, GO:0005576)
- B1P1A9 (U3-theraphotoxin-Cg1c): located in, ISS
- B1P1A5 (U3-theraphotoxin-Cg1a): located in, EXP PMID:17476710
- B1P1E0 (Kappa-theraphotoxin-Cg1a 3): located in, EXP PMID:25240294; located in, EXP PMID:17476710; located in, EXP PMID:17176080
- B1P1A6 (U3-theraphotoxin-Cg1a): located in, EXP PMID:17476710
- B1P1E2 (Kappa-theraphotoxin-Cg1a 4): located in, EXP PMID:17176080; located in, EXP PMID:17476710
- P0CH56 (Mu-theraphotoxin-Cg2a 3): located in, EXP PMID:18848955; located in, EXP PMID:17476710
- B1P1F4 (Mu-theraphotoxin-Cg2a 1): located in, EXP PMID:18848955; located in, EXP PMID:17476710
- B1P1E3 (Kappa-theraphotoxin-Cg1a 5): located in, EXP PMID:17476710; located in, EXP PMID:25240294; located in, EXP PMID:17176080
- B1P1B7 (Delta-theraphotoxin-Cg1a 2): located in, EXP PMID:17476710
- Q2PAY4 (Beta/kappa-theraphotoxin-Cg2a): located in, EXP PMID:17157888
- P84836 (Kappa-theraphotoxin-Pg1b): located in, EXP PMID:16567526
- B1P1A7 (U3-theraphotoxin-Cg1b): located in, EXP PMID:17476710
- B1P1F3 (Mu-theraphotoxin-Cg2a 2): located in, EXP PMID:18848955; located in, EXP PMID:17476710
- B1P1F7 (Mu-theraphotoxin-Cg1a): located in, EXP PMID:17476710
- B1P1F5 (U18-theraphotoxin-Cg1a): located in, EXP PMID:17476710
- P0C247 (Kappa-theraphotoxin-Cg1a 1): located in, EXP PMID:25240294; located in, EXP PMID:17176080; located in, EXP PMID:17476710
- P83974 (Delta-theraphotoxin-Cg1a 1): located in, EXP PMID:15548530
- B1P1G1 (U21-theraphotoxin-Cg1a 4): located in, EXP PMID:17476710
- B1P1A8 (U3-theraphotoxin-Cg1b): located in, EXP PMID:17476710
- B1P1B8 (Delta-theraphotoxin-Cg1a 3): located in, EXP PMID:17476710
- B1P1E1 (Kappa-theraphotoxin-Cg1a 2): located in, EXP PMID:17476710; located in, EXP PMID:25240294; located in, EXP PMID:17176080
- B1P1D7 (U13-theraphotoxin-Cg1a): located in, EXP PMID:17476710
- B1P1D9 (Kappa-theraphotoxin-Cg1a 6): located in, EXP PMID:17476710; located in, EXP PMID:17176080; located in, EXP PMID:25240294
- P84835 (Kappa-theraphotoxin-Pg1a): located in, EXP PMID:16567526

Organism: Chilobrachys guangxiensis
